# pyrophosphatase activity

Organism: Sus scrofa
Source: Gene Ontology annotations
Aspect: molecular function
Further genes annotated only to more specific terms: 656
Evidence codes: IEA electronic annotation

Catalysis of the hydrolysis of a pyrophosphate bond (diphosphate bond) between two phosphate groups.

Genes annotated directly: enables, IEA (12):
F1RUK3, ENPP3, PPA1, ENTPD2, ENTPD1, NUDT4, ENTPD8, ENTPD3, DCTPP1, NUDT12, NUDT3, PRUNE1

Identifier: GO:0016462
Parent terms: is a hydrolase activity, acting on acid anhydrides, in phosphorus-containing anhydrides
Child terms with annotated genes: diacylglycerol diphosphate phosphatase activity (3); acylphosphatase activity (2); apyrase activity (4); exopolyphosphatase activity (1); inorganic diphosphate phosphatase activity (3); dinucleotide phosphatase activity (7); diphosphoinositol-polyphosphate diphosphatase activity (3); UDP-sugar diphosphatase activity (2); bis(5'-nucleosyl)-tetraphosphatase activity (3); coenzyme A diphosphatase activity (5); nucleoside diphosphate phosphatase activity (15); ribonucleoside triphosphate phosphatase activity (612); ADP-sugar pyrophosphatase activity (1); DNA 5'-adenosine monophosphate hydrolase activity (1); bis(5'-adenosyl)-pentaphosphatase activity (1); nucleoside triphosphate diphosphatase activity (9); adenosine-tetraphosphatase activity (1); ADP-ribose diphosphatase activity (6); bis(5'-adenosyl)-triphosphatase activity (3); CDP-glycerol diphosphatase activity (1); thiamine triphosphate phosphatase activity (1); inorganic triphosphate phosphatase activity (1); GDP-mannose hydrolase activity (1); isoprenoid diphosphate phosphatase activity (4); DNA-3'-diphospho-5'-guanosine diphosphatase activity (1); mRNA 5'-triphosphate monophosphatase activity (1); 5'-(N(7)-methyl 5'-triphosphoguanosine)-[mRNA] diphosphatase activity (1); 5'-(N(7)-methylguanosine 5'-triphospho)-[mRNA] hydrolase activity (5)
